spleen central arteriole
Mus musculus, Alliance of Genome Resources curated wild-type expression

Identifier: EMAPA:36996
Parent terms: is a spleen vascular element; part of spleen white pulp
Aspect: anatomical structure

Genes expressed here (2):
- Smoc2 (SPARC related modular calcium binding 2): (TS28, immunohistochemistry) PMID:18582461
- Tnc (tenascin C): (TS28, immunohistochemistry) PMID:7687262
